Set: REACTOME_O_LINKED_GLYCOSYLATION
Species: Homo sapiens
Database: MSigDB 2026.2.Hs, Reactome pathways
Description: O-linked glycosylation
Exact source: R-HSA-5173105

Members (124):
GALNT1 ADAMTS5 ST3GAL2 B4GALT6 B3GNT8 B3GNT2 GALNT5 SPON1 GALNT3 MMRN2 ADAMTS1 GALNT2 ADAMTS16 POMGNT1 MUC13 GALNT6 FKTN POFUT2 ADAMTS4 POFUT4 MUC12 SPON2 MUC5AC CHST4 LARGE2
ADAMTS14 B3GNT5 ADAMTS9 GALNT16 B3GLCT MUC20 GALNT11 QTGAL CRPPA GALNT7 ADAMTS12 GALNT9 MUC1 MUC7 ADAMTS20 GCNT7 CHST10 LARGE1 GALNT14 ADAMTS15 SEMA5B SLC35A4 ST3GAL1 ADAMTS3 GCNT1
RXYLT1 MGAT5B ADAMTS8 MUCL1 GALNT18 B3GNT9 ADAMTS13 GALNT15 SSPOP B3GNT6 CFP POFUT3 GALNT10 C1GALT1 ADAMTSL3 MUC5B C1GALT1C1 THBS1 DAG1 THSD7B POMGNT2 B3GALNT2 ADAMTSL5 MUC21 SBSPON
ADAMTS18 B3GNT7 B3GNT3 SEMA5A MUC6 GALNT8 B3GNT4 ST6GALNAC4 MUC15 ADAMTS17 ST6GAL1 ADAMTS19 GCNT3 POMK ST6GALNAC2 ADAMTS6 MUC16 GALNTL6 GALNT12 POMT1 ADAMTSL4 MUC3A SLC35A1 ADAMTSL2 B4GALT5
THSD4 GALNT4 ADAMTSL1 GALNT17 MMRN1 GALNT13 THSD7A GALNTL5 ADAMTS2 MUC4 B4GAT1 ST6GALNAC3 THSD1 ST3GAL3 ADAMTS7 FKRP POMT2 ADAMTS10 THBS2 ST3GAL4 EMID1 GCNT4 MUC17 A4GNT
